Organism: Rattus norvegicus
Source: miEAA, GO Annotations indirect mature

microRNAs (1):
rno-miR-29a-3p

microRNA set: negative regulation of transcription regulatory region DNA binding (GO:2000678)
